Organism: Homo sapiens
Source: CellMarker 2.0
Tissue: Heart
Condition: normal

Marker genes (1):
- EMCN (endomucin): experiment (PMID 31582141)

Cell type: Early endothelial cell, Heart
Papers: KLF15-Wnt-Dependent Cardiac Reprogramming Up-Regulates SHISA3 in the Mammalian Heart. Journal of the American College of Cardiology 2019 (PMID 31582141)
